Sulfur-1 iModulon
Pseudomonas syringae pv. tomato DC3000, iModulonDB, dataset modulome

Function: Taurine, alkane sulfonate, cysteine, and methionine transport
Category: Metabolism
Method: independent component analysis of an RNA expression compendium
Expression variance explained: 0.81%

Member genes:
- PSPTO_RS01845: TonB-dependent receptor [Inorganic ion transport and metabolism]
- PSPTO_RS04610: TIGR03758 family integrating conjugative element protein [Function unknown]
- PSPTO_1210: DUF3649 domain-containing protein [Function unknown]
- PSPTO_1447: hypothetical protein [Function unknown]
- PSPTO_1790: acyl-CoA/acyl-ACP dehydrogenase [Lipid transport and metabolism]
- PSPTO_1792: rhodanese homology domain-containing protein [Inorganic ion transport and metabolism]
- PSPTO_1793: cysteine dioxygenase [Energy production and conversion]
- PSPTO_1795: LLM class flavin-dependent oxidoreductase [Energy production and conversion]
- PSPTO_1796: ABC transporter permease [Inorganic ion transport and metabolism]
- PSPTO_1797: ABC transporter ATP-binding protein [Inorganic ion transport and metabolism]
- PSPTO_RS09775: DUF1534 domain-containing protein
- PSPTO_RS10780: tail tape measure protein [Cell cycle control, cell division, chromosome partitioning]
- PSPTO_2240: helix-turn-helix domain-containing protein [Transcription]
- PSPTO_RS11875: DUF1534 domain-containing protein
- PSPTO_2423: aliphatic sulfonate ABC transporter substrate-binding protein [Inorganic ion transport and metabolism]
- PSPTO_2424: dihydrofolate reductase [Amino acid transport and metabolism]
- PSPTO_2425: LLM class flavin-dependent oxidoreductase [Energy production and conversion]
- PSPTO_2430: cysteine synthase family protein [Amino acid transport and metabolism]
- tonB-2 (PSPTO_2481): energy transducer TonB [Cell wall/membrane/envelope biogenesis]
- exbB-3 (PSPTO_2482): MotA/TolQ/ExbB proton channel family protein [Intracellular trafficking, secretion, and vesicular transport]
- exbD-3 (PSPTO_2483): biopolymer transporter ExbD [Intracellular trafficking, secretion, and vesicular transport]
- PSPTO_2484: TonB-dependent receptor [Cell wall/membrane/envelope biogenesis]
- PSPTO_2486: ABC transporter substrate-binding protein [Inorganic ion transport and metabolism]
- PSPTO_2487: class II aldolase/adducin family protein [Carbohydrate transport and metabolism]
- sfnG (PSPTO_2590): dimethyl sulfone monooxygenase SfnG [Energy production and conversion]
- PSPTO_2786: ABC transporter ATP-binding protein [Inorganic ion transport and metabolism]
- PSPTO_2787: ABC transporter permease [Inorganic ion transport and metabolism]
- PSPTO_2788: aliphatic sulfonate ABC transporter substrate-binding protein [Inorganic ion transport and metabolism]
- PSPTO_2984: LLM class flavin-dependent oxidoreductase [Energy production and conversion]
- PSPTO_RS15445: acyl-CoA dehydrogenase [Lipid transport and metabolism]
- PSPTO_2985: SfnB family sulfur acquisition oxidoreductase [Lipid transport and metabolism]
- PSPTO_2986: ABC transporter ATP-binding protein [Amino acid transport and metabolism]
- PSPTO_2987: ABC transporter substrate-binding protein [Amino acid transport and metabolism]
- PSPTO_2988: branched-chain amino acid ABC transporter permease [Inorganic ion transport and metabolism]
- PSPTO_2991: AMP-binding protein [Lipid transport and metabolism]
- PSPTO_2992: acyl-CoA dehydrogenase family protein [Lipid transport and metabolism]
- PSPTO_2995: sugar ABC transporter ATP-binding protein [Carbohydrate transport and metabolism]
- PSPTO_2996: sugar ABC transporter substrate-binding protein [Carbohydrate transport and metabolism]
- PSPTO_3077: alkene reductase [Energy production and conversion]
- PSPTO_5642: hypothetical protein
- iscS-3 (PSPTO_3438): aminotransferase class V-fold PLP-dependent enzyme [Amino acid transport and metabolism]
- ssuE (PSPTO_3451): NADPH-dependent FMN reductase [Function unknown]
- ssuD (PSPTO_3466): FMNH2-dependent alkanesulfonate monooxygenase [Energy production and conversion]
- PSPTO_3467: sigma-54-dependent Fis family transcriptional regulator [Transcription]
- PSPTO_RS29930: hypothetical protein
- PSPTO_RS20450: hypothetical protein
- PSPTO_5184: SfnB family sulfur acquisition oxidoreductase [Lipid transport and metabolism]
- PSPTO_5185: SfnB family sulfur acquisition oxidoreductase [Lipid transport and metabolism]
- PSPTO_5186: LLM class flavin-dependent oxidoreductase [Energy production and conversion]
- metQ-1 (PSPTO_5187): methionine ABC transporter substrate-binding protein [Cell wall/membrane/envelope biogenesis]
- metN-1 (PSPTO_5188): methionine ABC transporter ATP-binding protein [Inorganic ion transport and metabolism]
- metI-1 (PSPTO_5189): ABC transporter permease [Inorganic ion transport and metabolism]
- PSPTO_5195: ABC transporter substrate-binding protein [Inorganic ion transport and metabolism]
- PSPTO_5197: ABC transporter ATP-binding protein [Inorganic ion transport and metabolism]
- PSPTO_5198: TauD/TfdA family dioxygenase [Secondary metabolites biosynthesis, transport, and catabolism]
- PSPTO_5217: sigma-54-dependent Fis family transcriptional regulator [Transcription]
- PSPTO_5218: alpha/beta hydrolase [Function unknown]
- PSPTO_5313: TOBE domain-containing protein [Coenzyme transport and metabolism]
- ssuC (PSPTO_5315): aliphatic sulfonate ABC transporter permease SsuC [Inorganic ion transport and metabolism]
- tauA (PSPTO_5319): taurine ABC transporter substrate-binding protein [Inorganic ion transport and metabolism]
- tauB (PSPTO_5320): taurine ABC transporter ATP-binding subunit [Inorganic ion transport and metabolism]
- PSPTO_5471: hypothetical protein
